# BMS-986141

Organism: Homo sapiens
Source: Probes & Drugs

Targets (4):
- CYP2C8 (cytochrome P450 family 2 subfamily C member 8): biochemical pActivity 6.0
- F2 (coagulation factor II, thrombin): biochemical pActivity 8.68
- F2RL3 (F2R like thrombin or trypsin receptor 3): antagonist; biochemical pActivity 9.3; cellular pActivity 9.38; drug target
- PAWR (pro-apoptotic WT1 regulator): antagonist
